Disease: Brain Hypoxia
Species: Homo sapiens
Database: DisGeNET, all sources
UMLS: C1527348
Class: Pathologic Function

Score 0.3 or more (2):
ITPR1, ITPR2

Score 0.1 to 0.3 (9):
- EP300 (EP300 lysine acetyltransferase)
- EPOR (erythropoietin receptor)
- IREB2 (iron responsive element binding protein 2)
- NOS3 (nitric oxide synthase 3)
- PAM (peptidylglycine alpha-amidating monooxygenase)
- ADAM17 (ADAM metallopeptidase domain 17)
- ADAM15 (ADAM metallopeptidase domain 15)
- GJB6 (gap junction protein beta 6)
- GJD2 (gap junction protein delta 2)

Score below 0.1, mostly text-mined (1):
- SLC2A1 (solute carrier family 2 member 1)
